Organism: Danio rerio
Source: Gene Ontology annotations
Aspect: molecular function
Evidence codes: IBA biological aspect of ancestor

Genes annotated directly (1):
- adsl (adenylosuccinate lyase): enables, IBA

GO term: (S)-2-(5-amino-1-(5-phospho-D-ribosyl)imidazole-4-carboxamido) succinate lyase (fumarate-forming) activity
Catalysis of the reaction: (S)-2-(5-amino-1-(5-phospho-D-ribosyl)imidazole-4-carboxamido)succinate = fumarate + 5-amino-1-(5-phospho-D-ribosyl)imidazole-4-carboxamide.
Identifier: GO:0070626
Parent terms: is a amidine-lyase activity
